chromosome, telomeric region (GO:0000781)
Drosophila melanogaster, FlyEnrichr library GO Cellular Component 2018

Set type: genes annotated to a Gene Ontology cellular component

Genes (32):
- Blm (Bloom syndrome helicase)
- Brca2 (BRCA2, DNA repair associated)
- cav (caravaggio)
- CG18178 (uncharacterized protein)
- CG3815 (uncharacterized protein)
- ddbt (deadbeat)
- Dna2 (DNA replication helicase/nuclease 2)
- EndoGI (Endonuclease G inhibitor)
- HipHop (HP1-HOAP-interacting protein)
- Hmr (Hybrid male rescue)
- HP4 (Heterochromatin protein 4)
- HP6 (Heterochromatin protein 6)
- Irbp (Inverted repeat-binding protein)
- Ku80 (Ku80)
- Lhr (Lethal hybrid rescue)
- moi (modigliani)
- mre11 (meiotic recombination 11)
- ms(3)K81 (male sterile (3) K81)
- nbs (nbs)
- Orc1 (Origin recognition complex subunit 1)
- piwi (P-element induced wimpy testis)
- rad50 (rad50)
- RecQ4 (RecQ4 helicase)
- Rif1 (Rap1 interacting factor 1)
- RPA1 (Replication protein A1)
- Snm1 (Snm1)
- Sse (Separase)
- Su(var)2-10 (Suppressor of variegation 2-10)
- Su(var)205 (Suppressor of variegation 205)
- thoc7 (thoc7)
- ver (verrocchio)
- woc (without children)
